Organism: Mus musculus
Source: Alliance of Genome Resources curated wild-type expression
Aspect: anatomical structure

Genes expressed here (4):
- Acta2: (TS28, immunohistochemistry) PMID:21624358; (TS28, immunohistochemistry) PMID:25968320
- Axin2 (axin 2): (TS28, RNA in situ)
- Notch1 (notch 1): (TS28, immunohistochemistry) PMID:21624358
- Wnt5a (WNT family member 5A): (TS28, RNA in situ)

Structure: smooth muscle of ventral prostate
Identifier: EMAPA:29846
Parent terms: is a prostate gland smooth muscle; part of ventral prostatic interstitium
